# APIXABAN

Organism: Homo sapiens
Source: Harmonizome dataset DGIdb Drug Targets 2026
Set type: drug
Association: protein-drug associations by data aggregation and curation
Measurement: association by data aggregation

A pyrazolopyridine that is 7-oxo-4,5,6,7-tetrahydro-1H-pyrazolo[3,4-c]pyridine-3-carboxamide substituted at position 1 by a 4-methoxyphenyl group and at position 6 by a 4-(2-oxopiperidin-1-yl)phenyl group. It is used for the prevention and treatment of thromboembolic diseases. (Chemical Entities of Biological Interest Ontology, CHEBI_72296)

Genes (10):
ZSCAN25, CYP4F2, POR, CES1, SLC22A1, APOB, F10, APOE, ABCC2, SLC6A2

Link: https://dgidb.org/results?searchType=drug&searchTerms=APIXABAN
